regulation of neuron projection development
Drosophila melanogaster, Gene Ontology annotations

Any process that modulates the rate, frequency or extent of neuron projection development. Neuron projection development is the process whose specific outcome is the progression of a neuron projection over time, from its formation to the mature structure. A neuron projection is any process extending from a neural cell, such as axons or dendrites (collectively called neurites).

Identifier: GO:0010975
Parent terms: is a regulation of plasma membrane bounded cell projection organization
Regulates: regulates neuron projection development
Child terms with annotated genes: positive regulation of neuron projection development (27); negative regulation of neuron projection development (12); regulation of axonogenesis (44); regulation of dendrite development (53); regulation of neuron projection regeneration (14); regulation of axon guidance (20)
Aspect: biological process
Evidence codes: IEA electronic annotation

Genes annotated directly (1):
- unc-104 (uncoordinated-104): involved in, IEA

Further genes annotated to more specific terms (114):
- Abl (Abl tyrosine kinase)
- Adf1 (Adh transcription factor 1)
- Akt (Akt kinase)
- AMPKalpha (AMP-activated protein kinase alpha subunit)
- Archease (archease)
- atl (atlastin)
- babos (babos)
- bif (bifocal)
- btl (breathless)
- C3G (C3G guanyl-nucleotide exchange factor)
- CadN (Cadherin-N)
- Cdc42 (Cell division cycle 42)
- chic (chickadee)
- comm (commissureless)
- cv-c (crossveinless c)
- DAAM (Dishevelled Associated Activator of Morphogenesis)
- dar1 (dendritic arbor reduction 1)
- DCTN1-p150 (Dynactin 1, p150 subunit)
- Dlic (Dynein light intermediate chain)
- Dscam1 (Down syndrome cell adhesion molecule 1)
- dsh (dishevelled)
- Efhc1.1 (EF-hand domain containing 1.1)
- Efhc1.2 (EF-hand domain containing 1.2)
- Elp3 (Elongator complex protein 3)
- eve (even skipped)
- Fitm (Fat storage inducing transmembrane protein)
- Fmr1 (Fragile X messenger ribonucleoprotein 1)
- fra (frazzled)
- fry (furry)
- futsch (futsch)
- fz (frizzled)
- fz2 (frizzled 2)
- G9a (G9a)
- GM130 (Golgi matrix protein 130 kD)
- ham (hamlet)
- Hasp (Hig-anchoring scaffold protein)
- HDAC1 (Histone deacetylase 1)
- HDAC6 (Histone deacetylase 6)
- Hecw (Hecw ubiquitin protein ligase)
- Hr51 (Hormone receptor 51)
- HUWE1 (HECT, UBA and WWE domain containing E3 ubiquitin protein ligase 1)
- Imp (IGF-II mRNA-binding protein)
- kat-60L1 (katanin p60-like 1)
- kn (knot)
- Kr-h1 (Kruppel homolog 1)
- LIMK1 (LIM domain kinase 1)
- Lis-1 (Lissencephaly-1)
- lola (longitudinals lacking)
- LRP1 (LDL receptor protein 1)
- Lrrk (Leucine-rich repeat kinase)
- lva (lava lamp)
- mas (masquerade)
- mav (maverick)
- mir-124 (mir-124 stem loop)
- mir-ban (bantam)
- mmy (mummy)
- mora (morgana)
- mTor (mechanistic Target of rapamycin)
- Nedd4 (Nedd4)
- NetA (Netrin-A)
- NetB (Netrin-B)
- nudC (nudC)
- nudE (nudE)
- Pak (p21-activated kinase)
- Pak3 (Pak3)
- pbl (pebble)
- Pi3K92E (Phosphatidylinositol 3-kinase 92E)
- pk (prickle)
- PlexB (Plexin B)
- Ppt1 (Palmitoyl-protein thioesterase 1)
- pros (prospero)
- Pten (Phosphatase and tensin homolog)
- Rab1 (Rab1)
- Rac1 (Rac1)
- Rac2 (Rac2)
- raptor (raptor)
- Ret (Ret oncogene)
- Rheb (Ras homolog enriched in brain)
- Rho1 (Rho1)
- RhoGAPp190 (Rho GTPase activating protein p190)
- RhoGEF2 (Rho guanine nucleotide exchange factor 2)
- rictor (rapamycin-insensitive companion of Tor)
- ringer (ringmaker)
- robo1 (roundabout 1)
- Rok (Rho kinase)
- Rop (Ras opposite)
- Rtca (RNA 3'-terminal phosphate cyclase)
- S6k (Ribosomal protein S6 kinase)
- Sar1 (Secretion-associated Ras-related 1)
- sav (salvador)
- Sec23 (Secretory 23)
- Seipin (seipin)
- Shc (SHC-adaptor protein)
- shot (short stop)
- sif (still life)
- spas (spastin)
- spict (spichthyin)
- ss (spineless)
- ssh (slingshot)
- stan (starry night)
- stj (straightjacket)
- stol (stolid)
- tap (target of Poxn)
- TBPH (TAR DNA-binding protein-43 homolog)
- trc (tricornered)
- Trim9 (Tripartite motif containing 9)
- trio (trio)
- tutl (turtle)
- Vang (Van Gogh)
- vvl (ventral veins lacking)
- Wnt5 (Wnt oncogene analog 5)
- wts (warts)
- Xbp1 (X box binding protein-1)
- Ythdf (YTH N6-methyladenosine RNA binding protein)
